Organism: Homo sapiens
Source: Enrichr library Rare Diseases GeneRIF ARCHS4 Predictions
Set type: genes associated with a disease
Resource: https://www.ncbi.nlm.nih.gov/gene/about-generif

Genes (200):
AC004381.6, AC226119.4, ACCSL, ACP4, ACTL8, ADAD1, ALG13, ANKRD26P1, ARID3B, ARMC2, AURKC, BCL2L10, BOD1, BRDT, BRICD5, BTG4, C11orf40, C18orf63, C5orf47, CCDC24, CCDC27, CCDC73, CCNB3, CDK7, CFAP58,
CH507-42P11.2, CHAF1A, CHEK1, CHEK2P2, CIMAP1A, CNBD1, CTB-60B18.10, CTD-2200P10.1, CTU2, DAZL, DCAF4L1, DCAF4L2, DCDC2, DDX4, DDX43, DLGAP5, DMRTB1, DMRTC2, DNASE1L2, DNMT1, DPPA3, DPPA3P2, DPPA5, EBLN1, EIF4E1B,
ESCO2, ESRP1, EZHIP, FAM220A, FAM222B, FAM228A, FIGLA, FKBP6, FOXD4L4, FOXI3, FSCN2, FZR1, GDF9, GEMIN5, GGCX, GPHA2, GPR179, GTF2A1L, H1-1, H1-8, HDGFL1, HENMT1, HERC5, HIC2, HNRNPA1P8,
HORMAD1, HORMAD2, HSF2BP, INCA1, INTS6, IQUB, JARID2, JMJD8, KHDC3L, KLRG2, KPNA7, LARGE2, LDHAL6A, LENEP, MAEL, MAJIN, MAP3K12, MCCD1, MEIKIN, MEIOC, MKRN6P, MSLNL, NAA11, NANOG, NCAPD2P1,
NLRP11, NLRP13, NLRP2, NLRP4, NLRP5, NLRP7, NLRP9, OOEP, OOSP1, OOSP2, OR6L2P, OR8G5, OTX2, P2RY11, PABPN1L, PADI6, PAIP1, PCNA, PDCL3, PEX39, PHF13, PHF8, PKD1L3, PNLDC1, POU5F1,
PPM1B, PRDM14, PROSER1, PTTG1, RABL6, RAD51AP2, RBM46, RBPMS2, REC114, RECQL4, RET, RNF17, RNF225, RP1-253B10.1, RP3-454G6.2, SAXO1, SH2D4A, SLC25A31, SLC6A5, SLFNL1, SMC1B, SOHLH2, SOX30, SPATA22, SPO11,
SPSB2, ST3GAL2, STAG3, STK31, SUPT20HL2, SYCP1, SYCP2, TAS1R3, TDRD10, TDRD5, TECTA, TENT5B, TEX13D, TIGD5, TLCD1, TMEM120B, TMEM184A, TOPAZ1, TP53TG3B, TPRXL, TRIM41, TRIM71, TRIM77, TSPYL6, TUBB7P,
TUBB8, TUBB8B, TUBB8P4, TUBB8P7, TUBB8P9, TUBBP5, UNC13C, USP9X, WEE2, WFIKKN1, YBX2, ZAR1, ZAR1L, ZC2HC1B, ZCWPW1, ZFP42, ZNF215, ZNF324, ZNF446, ZNF541, ZNF79, ZNF814, ZNF840P, ZP2, ZP4

Gene list: Spermatogenesis arrest
